insulinoma
Homo sapiens, Enrichr library DisGeNET

Set type: genes associated with a disease
Resource: https://www.disgenet.org

Genes (180):
RET, EPCAM, GLP1R, TNKS, RIT2, TGFB1, MIR155, SMAD4, INPPL1, NME1, BANK1, SLC16A1, SLC2A1, BRCA1, POLD1, SOX6, GCG, PDX1, SLC2A2, S100A8, EHMT1, NF1, MC2R, ACO2, GSR,
MAPK8IP1, SERPINA1, SST, KCNH4, CDKN2A, IFI27, MRC1, TRP-AGG2-5, SLC30A8, PTPRN, LEPR, CCNC, CTNNB1, CCK, ELK1, PTPRN2, STOML3, MDK, DCTN6, AKT1, ATF6, MLH1, TKT, CDKAL1, CR2,
DLK1, ZNRD2, SSTR2, PSMD9, CASP3, YY1, MAPK8, STC1, TMED7, RAB3A, LHX2, NIT1, ADSS2, CIITA, KCNA3, EGF, KCNJ1, UCP2, GCK, CCDC192, HAMP, APOC2, CCND2, MNX1, STAT5B,
PRSS1, CMA1, SMAD3, PSEN2, SSTR5, IGFBP2, GAST, HLA-DQB1, CDKN1A, GSK3B, HES3, WFS1, SSTR4, MIR144, TICAM2, GCKR, CDKN2B, SEMA6A, GPR119, CASR, MEN1, ADCYAP1, SLC30A10, LEP, KCNJ5,
CPE, GH1, CACNA1D, HK1, ABCC8, SCT, IAPP, GIP, SDHD, THBD, EGR1, IGF2, PTEN, CORO1A, G6PC2, IGFBP1, TCF19, RANBP2, CDK1, MCTS1, TP53, INS, TYRP1, PLA2G6, HTT,
CDKN1C, PIK3CG, GAD1, STAT1, HNF1A, KCNH8, INSR, ZGLP1, KCNJ6, CDKN2D, KCNJ3, IL1B, ZC3H12A, FGF13, KRT19, CTSB, FAS, RPS15, G6PC1, CDKN1B, TMED7-TICAM2, FFAR1, CRHR1, PRL, APRT,
FOXM1, GLS, MET, IL1A, ERBB2, TGM2, CALCA, SSTR3, INSM1, MEG3, CUX1, MIR204, CDKN2C, CXCL12, HNF4A, PDHX, MIR21, ANGPT2, SDS, LINC02210-CRHR1, MCAT, HSPD1, STAT5A, GAD2, BTC,
REG1A, CASP8, TRPC1, MIR107, CCND3
